# NB4

Organism: Homo sapiens
Source: Enrichr library DepMap WG CRISPR Screens Broad CellLines 2019
Set type: genes whose CRISPR knockout reduces the fitness of a cancer cell line
Resource: https://depmap.org/

Genes (497):
EFEMP2, PNMA8B, VPS4A, LCMT1, SYT15, RAB7A, PUM1, USP17L5, CTDSPL2, RFK, BORCS8, TMCO5A, IWS1, SHOC2, TMEM208, KRTAP9-2, CLK2, LYL1, KLHL3, TRIP12, ATP1B3, PSG8, NCOA5, IPPK, PABIR1,
NTF4, SACK1E, TUSC2, UPF3A, DACT3, IGF1R, ATIC, YTHDF2, MAPKAP1, RNASEH2A, WASHC2C, ELP4, MYB, MARK2, UROS, NCLN, ICAM4, PEX5, SMG8, ELOF1, ZNF254, TADA1, RITA1, VPS8, SLC19A1,
SHFL, FLII, GNG8, DPH1, ASPM, PEX7, MAPRE1, GNG5, ANHX, C2CD2L, IREB2, CDK2AP2, LPCAT4, TIPRL, SMARCA4, RNF103, TRMT61A, CTAGE9, RAF1, LIPT1, CNOT11, H2BC21, SNX9, ANKRD11, RPRD2,
ZNF728, TSC2, PFDN4, OXSM, AP1M1, SERINC4, GRK2, SETD1B, ADSS2, RSPH10B2, TRNAU1AP, ZNF98, SULT2B1, SLC1A5, SLC35A1, MTMR4, SLAMF9, GFI1, SAP30, LSM10, RAB11A, MGAT2, DHX40, SEPHS1, LIG3,
ICAM5, HACD2, DNAJB1, MED27, MT2A, ZNF24, SAMD4B, RER1, PTPN7, GTF2I, CARD11, ZFP36L2, PHIP, FOXA2, SNTB2, PGLYRP1, ARHGAP11B, FADS2, TGFBRAP1, ARNT, MTHFD1, TMEM41A, GGT1, PAXIP1, USH1G,
BRAF, VPS16, C19orf38, THUMPD1, PML, SIGLEC11, TP53, RXRA, TPM4, DNAJB6, CYP4F11, CEBPA, XPR1, DAXX, UBE4B, TRIM49C, GRIN2D, STK11, KRT17, SLC1A6, ABCB10, RAC3, TYMS, LUC7L2, GTSE1,
KDSR, CEACAM6, MED24, TMEM127, MAPK1, RPUSD2, CYB5B, NRBF2, PIAS1, PPCDC, TSLIG1, DND1, ZNF333, VPS72, CTC1, LPCAT3, MED15, LTB4R2, ARF1, CALCB, OR7G2, TUBD1, ZNF133, TBCK, RAB10,
ETV6, LDB1, NCOA4, UBE2K, VPS13A, COMMD3, MZF1, NEK1, ABHD12, DDRGK1, BTG1, NISCH, MMP17, TRIM28, AMY2A, WBP1L, CERS2, EPS15L1, CBFB, S1PR4, ITPK1, SH3GL1, LIPT2, NAMPT, BLTP2,
COX10, ANGPTL6, MTRNR2L7, C16orf86, BORCS5, BRMS1, CAB39, CNOT10, GCSH, STEAP3, EPS8L3, SPHK2, UBE2J2, RBSN, MTRNR2L1, TSC1, OSBP, PLGLB2, HNRNPCL1, RASIP1, YME1L1, PEX10, MED31, BMAL2, PTPRU,
ERBB2, ACLY, ZBTB2, DPY30, PBX2, KRAS, DPH2, RBM15, FUT2, VOPP1, CDK5RAP2, ADAMTS10, ZNF506, PPP1R21, NPAS1, RPIA, SPAG5, MAP1LC3B, NSD1, PEX1, VCPIP1, SP3, KIDINS220, EMC2, PPIAL4G,
BPTF, SPACA4, SRSF9, ADAR, FBXW12, AP2B1, CCNC, CCM2, GOLGA6L10, CTXN1, AEBP2, OGFOD1, C10orf95, DENND4A, WASHC3, USE1, VPS39, CDS2, OR8A1, SEC14L1, TMEM143, ANTXRL, MYPOP, LTBP3, COX11,
COA6, ADAMTS7, SPTSSA, EPC2, ATF7IP, IRF2BP2, FECH, MED23, ABHD17A, DOLPP1, SULT6B1, FBXO7, COPS9, CCNF, TAF6L, TVP23C, RHOF, FBXO11, TIMM17A, CEP97, SLC35G6, OR7C2, CA11, CEBPE, YPEL1,
CALM3, AMD1, NMNAT1, TFPT, SPDYE1, PTMA, WDR81, PAICS, NPRL2, H2AC18, AGFG1, PFAS, GAPVD1, LCMT2, HEATR6, GALC, DPPA5, POLG, OGDH, FBN3, AP1S1, CAD, EIF3J, SLC8A2, INAFM1,
OAT, H2BC18, FEM1C, DLST, CCDC9, ABCG1, GDI2, TTC14, MECR, HERC2, COMMD8, KXD1, CFAP410, XPOT, QTRT1, DYNC1LI1, AP2A1, NPIPB6, TRAF2, EP300, MTMR9, KMT2D, PDS5A, EBF3, MARCHF5,
ZEB2, UCHL5, CMIP, FCGR1BP, CARM1, FKRP, LMO2, PRAMEF5, POLQ, UMPS, AP1G1, SMARCA5, PI4KB, ARID2, SMPD1, CDCA3, MED16, SAP130, H2AC14, COX16, DHFR2, ZNF85, FDX2, ICAM1, ASS1,
STRN4, P3H4, ELMOD3, SP2, TECR, TREML2, FIS1, DARS2, DYNLT1, FAM120A2P, CTDNEP1, DBP, SLC4A5, HEATR3, DFFB, CCNL2, CNEP1R1, TSC22D2, HS6ST1, PPP5C, POTEH, ARHGAP11A, SOX12, SREBF1, AMFR,
AOC3, SELENOW, COA5, OR7G3, UBE2S, FPGS, TAF5L, FOXL2, CMTM6, FURIN, RAB5C, PAGR1, FOSL2, CPAMD8, HIF1A, KLHDC8A, TMEM160, HHEX, MSL1, PMM2, ANKFY1, PICALM, KIAA1143, SLC5A3, LIAS,
SP1, ELOVL1, EIF4EBP1, NAGLU, ICMT, ANKH, EMC6, HCRTR1, PGBD3, NARF, SNRPB2, IRS2, CRX, CDK13, VPS35L, HNRNPD, FUT1, MEIS3, OR5H1, ICAM3, MTF1, TMEM184A, GNPNAT1, PEDS1, ACTR5,
SEC23B, NEMF, TAF3, KCND3, SLC39A9, DPH5, OR2A4, GPRIN2, PPIAL4A, WASHC5, PSMF1, LRP8, RELA, PGBD2, CCDC137, RBM5, RNH1, KRT16, C17orf58, STK35, SUGP2, NBPF15, CSDE1, MRPS30, GOLGA8N,
MGAT1, MCM10, MINDY1, STN1, ACD, GTF2H2, RHOA, GART, INTS12, ATMIN, MICU1, RBM34, GLRX3, RARA, SEMA3F, SYNPO2L, PREX1, NT5DC2, GOLGA8R, RPP25L, NSFL1C, POLR1G
